Disorders of Environmental Origin
Homo sapiens, Harmonizome dataset CTD Gene-Disease Associations

Link: http://ctdbase.org/detail.go?type=disease&acc=MESH:D007280
Set type: disease
Association: gene-disease associations by manual literature curation
Measurement: association by literature curation

Genes (24):
- GCLM (glutamate-cysteine ligase modifier subunit)
- TRPA1 (transient receptor potential cation channel subfamily A member 1)
- ICAM1 (intercellular adhesion molecule 1)
- SLC7A11 (solute carrier family 7 member 11)
- CD44 (CD44 molecule (IN blood group))
- IL13 (interleukin 13)
- IFNG (interferon gamma)
- CXCL10 (C-X-C motif chemokine ligand 10)
- IL12B (interleukin 12B)
- CSF2 (colony stimulating factor 2)
- CAST (calpastatin)
- RPL13 (ribosomal protein L13)
- PTAFR (platelet activating factor receptor)
- CCL5 (C-C motif chemokine ligand 5)
- GSTP1 (glutathione S-transferase pi 1)
- CXCL1 (C-X-C motif chemokine ligand 1)
- PTPRC (protein tyrosine phosphatase receptor type C)
- MUC5AC (mucin 5AC, oligomeric mucus/gel-forming)
- AGER (advanced glycosylation end-product specific receptor)
- SERPINE1 (serpin family E member 1)
- EIF5 (eukaryotic translation initiation factor 5)
- EGR1 (early growth response 1)
- FAS (Fas cell surface death receptor)
- EDN1 (endothelin 1)
